Organism: Bos taurus
Source: Gene Ontology annotations
Aspect: biological process
Evidence codes: IEA electronic annotation; ISS sequence or structural similarity; TAS traceable author statement

Genes annotated directly (2):
- ADAM10 (ADAM metallopeptidase domain 10): involved in, ISS; IEA
- VIM (vimentin): involved in, TAS PMID:15483223

Genes annotated directly: involved in, IEA (13):
- ARNT2 (aryl hydrocarbon receptor nuclear translocator 2)
- ATF2 (activating transcription factor 2)
- BAP1 (BRCA1 associated deubiquitinase 1)
- CHD7 (chromodomain helicase DNA binding protein 7)
- CHRD (chordin)
- CUL4A (cullin 4A)
- FOXF1 (forkhead box F1)
- HDAC3 (histone deacetylase 3)
- HINFP (histone H4 transcription factor)
- NBN (nibrin)
- NRBP1 (nuclear receptor binding protein 1)
- SRF (serum response factor)
- VPS54 (VPS54 subunit of GARP complex)

Genes annotated directly: involved in, ISS (5):
ACVR1 FLCN GJA1 IGF2 PLCG1

Further genes annotated to more specific terms (23):
BMP7, CNOT1, CNOT2, CNOT3, E2F7, E2F8, GCM1, GGNBP2, HAND1, HES1, HOPX, HORMAD1, NASP, NPM2, PKD1, PLK4, PRL, TFAP2C, TFEB, TMED2, WDR74, ZP3, ZPR1

GO term: in utero embryonic development
The process whose specific outcome is the progression of the embryo in the uterus over time, from formation of the zygote in the oviduct, to birth. An example of this process is found in Mus musculus.
Identifier: GO:0001701
Parent terms: is a chordate embryonic development
Child terms with annotated genes: blastocyst development (14); embryonic placenta development (12)
